sphingomyelin biosynthetic process
Caenorhabditis elegans, Gene Ontology annotations

The chemical reactions and pathways resulting in the formation of sphingomyelin, N-acyl-4-sphingenyl-1-O-phosphorylcholine.

Identifier: GO:0006686
Synonyms: sphingomyelin anabolism; sphingomyelin biosynthesis; sphingomyelin formation; sphingomyelin synthesis
Parent terms: is a sphingomyelin metabolic process; is a phospholipid biosynthetic process; is a sphingolipid biosynthetic process
Aspect: biological process
Evidence codes: IBA biological aspect of ancestor; ISS sequence or structural similarity; NAS non-traceable author statement

Genes annotated directly (5):
- sms-3 (Putative phosphatidylcholine:ceramide cholinephosphotransferase 3;Sphingomyelin synthase-like domain-containing protein): involved in, IBA; ISS PMID:14685263
- sms-1 (Phosphatidylcholine:ceramide cholinephosphotransferase 1): involved in, IBA; ISS PMID:14685263
- sms-5 (Sphingomyelin synthase-related 2): involved in, NAS PMID:14685263; IBA
- sms-2 (Phosphatidylcholine:ceramide cholinephosphotransferase 2): involved in, IBA; ISS PMID:14685263
- F53B1.2 (Sphingomyelin synthase-related 1): involved in, NAS PMID:14685263
